# versicolorin B desaturase activity

Organism: Aspergillus nidulans FGSC A4
Source: Gene Ontology annotations
Aspect: molecular function
Evidence codes: EXP inferred from experiment; IEA electronic annotation

Catalyzes the reaction: versicolorin B + NADPH + O2 = versicolorin A + NADP+ + 2 H2O. Uses heme-thiolate as a co-factor. Involved in the synthesis of aflatoxins in the fungus Aspergillus parasiticus.

Genes annotated directly (1):
- stcL: enables, EXP PMID:8999832; IEA

Identifier: GO:0140398
Parent terms: is a oxidoreductase activity, acting on paired donors, with oxidation of a pair of donors resulting in the reduction of molecular oxygen to two molecules of water
